Relations of Homo sapiens C1QL4 in curated interaction databases, through Pathway Commons

C1QL4 interacts with ADIPOQ (BioGRID) [PMID 33961781]; AHNAK2 (IntAct/BioGRID) [PMID 28514442]; AMIGO3 (IntAct/BioGRID) [PMID 28514442, 33961781]; BTN2A2 (IntAct/BioGRID) [PMID 28514442]; C12orf75 (IntAct/BioGRID) [PMID 28514442, 33961781]; C1QTNF9 (BioGRID) [PMID 33961781]; C1QTNF9B (BioGRID) [PMID 33961781]; CARNMT1 (IntAct/BioGRID) [PMID 28514442, 33961781]; CBLN4 (IntAct/BioGRID) [PMID 28514442, 33961781]; CD1A (BioGRID) [PMID 33961781]; CD53 (IntAct/BioGRID) [PMID 32296183]; CELA3A (BioGRID) [PMID 33961781]; CERS4 (IntAct/BioGRID) [PMID 32296183]; CHRNA3 (IntAct/BioGRID) [PMID 28514442]; COL10A1 (IntAct/BioGRID) [PMID 28514442, 33961781]; COL14A1 (IntAct/BioGRID) [PMID 28514442, 33961781]; COL18A1 (IntAct/BioGRID) [PMID 28514442, 33961781]; COL8A1 (BioGRID) [PMID 33961781]; CSTF3 (IntAct/BioGRID) [PMID 28514442]; DEFA5 (IntAct/BioGRID) [PMID 28514442, 33961781]; DUS3L (IntAct/BioGRID) [PMID 28514442, 33961781]; ECEL1 (BioGRID) [PMID 33961781]; EFNA2 (BioGRID) [PMID 33961781]; ELSPBP1 (BioGRID) [PMID 33961781]; FATE1 (IntAct/BioGRID) [PMID 32296183].
C1QL4 interacts with FNDC9 (IntAct/BioGRID) [PMID 32296183]; GNAQ (IntAct/BioGRID) [PMID 28514442]; GNG10 (IntAct/BioGRID) [PMID 28514442]; GNG5 (IntAct/BioGRID) [PMID 28514442]; GOLM1 (IntAct/BioGRID) [PMID 32296183]; GPR152 (IntAct/BioGRID) [PMID 32296183]; HRAS (IntAct/BioGRID) [PMID 28514442]; HSP90AA5P (IntAct/BioGRID) [PMID 28514442, 33961781]; HTR3A (IntAct/BioGRID) [PMID 28514442, 33961781]; IFNLR1 (BioGRID) [PMID 33961781]; IL10RA (IntAct/BioGRID) [PMID 32296183]; KLHL11 (IntAct/BioGRID) [PMID 28514442, 33961781]; LCN9 (BioGRID) [PMID 33961781]; LEUTX (IntAct/BioGRID) [PMID 32296183]; LY86 (BioGRID) [PMID 33961781]; LYZL2 (IntAct/BioGRID) [PMID 28514442]; MFF (IntAct/BioGRID) [PMID 32296183]; NCR3 (BioGRID) [PMID 33961781]; P2RX2 (BioGRID) [PMID 33961781]; PAG1 (IntAct/BioGRID) [PMID 28514442]; PON2 (IntAct/BioGRID) [PMID 26186194, 28514442, 33961781]; PPP2R5E (IntAct/BioGRID) [PMID 28514442, 33961781]; PRG2 (BioGRID) [PMID 33961781]; RHCG (IntAct/BioGRID) [PMID 32296183]; SCARA5 (IntAct/BioGRID) [PMID 32296183].
C1QL4 interacts with SDF2L1 (BioGRID) [PMID 33961781]; SFTPC (BioGRID) [PMID 33961781]; SGTA (IntAct/BioGRID) [PMID 32296183]; SGTB (IntAct/BioGRID) [PMID 32296183]; SLC38A1 (IntAct/BioGRID) [PMID 32296183]; SMC2 (IntAct/BioGRID) [PMID 28514442]; SRC (IntAct/BioGRID) [PMID 28514442, 33961781]; SSMEM1 (IntAct/BioGRID) [PMID 32296183]; TAFAZZIN (BioGRID) [PMID 33961781]; TM2D3 (BioGRID) [PMID 33961781]; TMEM106A (BioGRID) [PMID 33961781]; TMEM179B (IntAct/BioGRID) [PMID 32296183]; TMEM30B (IntAct/BioGRID) [PMID 28514442]; TMPRSS2 (IntAct/BioGRID) [PMID 32296183]; TNFSF8 (BioGRID) [PMID 33961781]; TRHR (IntAct/BioGRID) [PMID 32296183]; UBQLN2 (IntAct/BioGRID) [PMID 32296183]; UPK2 (BioGRID) [PMID 33961781]; VHL (IntAct/BioGRID) [PMID 28514442]; YES1 (IntAct/BioGRID) [PMID 28514442]; ZACN (BioGRID) [PMID 33961781].